Organism: Saccharomyces cerevisiae S288C
Source: Saccharomyces Genome Database phenotype annotations

Genes whose perturbation gives this phenotype (2):
- CPR1 (peptidylprolyl isomerase CPR1): null, classical genetics PMID:17116574
- FSH1 (putative serine hydrolase): null, classical genetics PMID:16850348

Phenotype: vegetative growth: absent (ethanol)
Parent terms: is a vegetative growth: absent
